ROR1 (ROR family WNT receptor 1)
Homo sapiens, KEA3, BioGRID 2021 library

Content: binding partners from BioGRID

Interacting proteins (29):
APP, CDK9, DUSP14, DUSP18, DUSP19, DUSP21, DUSP29, HRAS, ILKAP, KRAS, MFHAS1, MORC3, NRAS, PLEC, PPM1B, PPM1F, PTPN6, PTPRR, RNF123, SERPINB13, SMARCB1, STYX, TBC1D1, TBC1D4, TMEM17,
TOP1, TRIM21, VHL, VIRMA
